Organism: Homo sapiens
Source: Enrichr library Enrichr Submissions TF-Gene Coocurrence
Set type: genes that most often occur with a transcription factor in gene lists submitted by users
Resource: http://amp.pharm.mssm.edu/Enrichr

Genes (299):
ACTB, ACTG1, ALDOA, ALYREF, ANP32B, ANXA2, ATP5F1A, ATP5F1B, ATP5F1C, ATP5PO, AURKB, BANF1, BCLAF1, BHLHE40, BUB3, C1QBP, CBX3, CCT2, CCT3, CCT4, CCT5, CCT6A, CCT7, CCT8, CDK1,
CFL1, CNBP, CSE1L, CYCS, DDOST, DDR2, DDX21, DDX39A, DDX3X, DDX5, DEK, DHX15, DHX9, DKC1, DNAJA1, DUT, DYNLL1, EEF1A1, EEF1D, EEF1G, EEF2, EIF1, EIF2S2, EIF3A, EIF3B,
EIF3D, EIF3G, EIF3I, EIF3L, EIF4A1, EIF4A3, EIF4G2, EIF5, EIF5A, ENO1, EPRS1, ERH, EWSR1, FAU, FBL, FEN1, FTH1, FUS, GAPDH, GNL3, GTPBP4, H2AZ1, HDGF, HMGA1, HMGB1,
HMGB2, HMGN1, HNRNPA0, HNRNPA1, HNRNPA2B1, HNRNPA3, HNRNPAB, HNRNPC, HNRNPD, HNRNPDL, HNRNPF, HNRNPH1, HNRNPK, HNRNPL, HNRNPM, HNRNPR, HNRNPU, HSP90AA1, HSP90AB1, HSP90B1, HSPA5, HSPA8, HSPA9, HSPD1, HSPE1,
ILF2, ILF3, IMPDH2, KHDRBS1, KPNA2, KPNB1, LDHA, LGALS1, LMNB1, MATR3, MCM2, MCM3, MCM6, MCM7, MIF, MRPL41, MRPS12, MRPS7, MYL6, NACA, NAP1L1, NASP, NCOA3, NHP2, NME1,
NOLC1, NONO, NOP56, NOP58, NPM1, NUCLEOLIN, NUDC, ODC1, PA2G4, PABPC1, PARP1, PCBP1, PCBP2, PCNA, PFN1, PGK1, PHB1, PHB2, PKM, POLR1B, POLR1G, PPA1, PPIA, PRDX1, PRMT1,
PRPF19, PRPF8, PSMA1, PSMA3, PSMA4, PSMA5, PSMA6, PSMA7, PSMB1, PSMB3, PSMC1, PSMC3, PSMC5, PTBP1, PTGES3, PTMA, PUF60, RACK1, RAN, RANBP1, RBM3, RBM39, RBMX, RNPS1, RPL10,
RPL10A, RPL11, RPL12, RPL13, RPL13A, RPL14, RPL15, RPL17, RPL18, RPL19, RPL21, RPL22, RPL23, RPL23A, RPL24, RPL26, RPL27, RPL27A, RPL28, RPL29, RPL3, RPL30, RPL31, RPL32, RPL34,
RPL35, RPL35A, RPL36, RPL37A, RPL38, RPL4, RPL5, RPL6, RPL7, RPL7A, RPL8, RPL9, RPLP0, RPLP1, RPLP2, RPS10, RPS11, RPS13, RPS14, RPS15, RPS15A, RPS16, RPS18, RPS19, RPS2,
RPS20, RPS21, RPS23, RPS24, RPS25, RPS26, RPS27A, RPS28, RPS29, RPS3, RPS4X, RPS5, RPS6, RPS8, RPS9, RPSA, RRM2, RSL1D1, RUVBL1, RUVBL2, SERBP1, SET, SF3B1, SFPQ, SLC25A3,
SLC25A5, SNRNP70, SNRPA1, SNRPB, SNRPD1, SNRPD2, SNRPD3, SNRPE, SNRPF, SNRPG, SNU13, SOD1, SRSF1, SRSF2, SRSF3, SRSF5, SRSF6, SRSF7, SRSF9, SSB, SSRP1, STIP1, SUB1, SYNCRIP, TARDBP,
TCP1, TFRC, TMPO, TOP2A, TPI1, TPT1, TRA2B, TRAF3, TRIM28, TUBA1B, TUBA1C, TUBB, TUBB4B, U2AF2, UBC, VCP, VIM, XPO1, XRCC6, YBX1, YBX3, YWHAE, YWHAQ, YWHAZ

Set: U2AF1
